Organism: Homo sapiens
Source: miEAA, GO Annotations indirect mature

microRNAs (106):
hsa-miR-6817-3p, hsa-miR-98-5p, hsa-miR-222-3p, hsa-miR-373-5p, hsa-miR-335-5p, hsa-miR-4438, hsa-miR-3679-3p, hsa-miR-371b-5p, hsa-miR-7110-3p, hsa-miR-129-2-3p, hsa-miR-377-5p, hsa-miR-3183, hsa-miR-3173-3p, hsa-miR-3613-3p, hsa-miR-6840-3p, hsa-miR-5591-5p, hsa-miR-920, hsa-miR-2276-5p, hsa-miR-27a-3p, hsa-miR-1225-3p, hsa-miR-3664-3p, hsa-miR-144-3p, hsa-miR-3929, hsa-miR-215-5p, hsa-miR-6778-3p,
hsa-miR-5197-3p, hsa-miR-27b-3p, hsa-miR-574-5p, hsa-miR-6810-5p, hsa-miR-6892-3p, hsa-miR-4271, hsa-miR-4725-3p, hsa-miR-6814-5p, hsa-miR-6081, hsa-miR-4723-3p, hsa-miR-203a-3p, hsa-miR-183-5p, hsa-miR-6882-5p, hsa-miR-2110, hsa-miR-142-5p, hsa-miR-4662a-5p, hsa-miR-510-5p, hsa-miR-3150a-3p, hsa-miR-26b-5p, hsa-miR-4722-5p, hsa-miR-6090, hsa-let-7e-5p, hsa-miR-6780b-5p, hsa-miR-1827, hsa-miR-1301-3p,
hsa-miR-129-1-3p, hsa-miR-873-5p, hsa-miR-92a-3p, hsa-miR-4768-3p, hsa-miR-374a-5p, hsa-miR-4300, hsa-miR-92b-3p, hsa-miR-33a-5p, hsa-miR-205-5p, hsa-miR-6086, hsa-miR-6806-5p, hsa-miR-4690-3p, hsa-miR-6827-5p, hsa-miR-6793-3p, hsa-miR-4478, hsa-miR-5680, hsa-miR-4668-5p, hsa-miR-655-5p, hsa-miR-4468, hsa-miR-3919, hsa-miR-3674, hsa-miR-4649-3p, hsa-miR-34a-5p, hsa-miR-135b-3p, hsa-miR-106b-3p,
hsa-miR-1233-3p, hsa-miR-450a-2-3p, hsa-miR-6769b-3p, hsa-miR-149-5p, hsa-miR-4730, hsa-miR-889-5p, hsa-miR-6891-5p, hsa-miR-6857-5p, hsa-miR-3121-3p, hsa-miR-6873-3p, hsa-miR-192-5p, hsa-miR-6770-3p, hsa-miR-940, hsa-miR-2355-5p, hsa-miR-6807-5p, hsa-miR-6726-5p, hsa-miR-6763-5p, hsa-miR-3912-5p, hsa-miR-5685, hsa-miR-512-5p, hsa-miR-582-3p, hsa-miR-92a-1-5p, hsa-miR-642a-5p, hsa-miR-153-3p, hsa-miR-4467,
hsa-miR-132-5p, hsa-miR-7160-5p, hsa-miR-582-5p, hsa-miR-4485-3p, hsa-miR-616-5p, hsa-miR-1253

microRNA set: negative regulation of hydrogen peroxide-induced cell death (GO:1903206)
